# PMC5752532-oncotarget-08-109436-s005.xlsx-Up-BMC Genomics 2

Organism: Homo sapiens
Source: Enrichr library Rummagene signatures
Set type: gene sets mined from supplementary tables of open-access papers
Resource: https://rummagene.com/

Labelled up (10):
TYMS BUB1 CDK1 ARL6IP1 WASF1 ELAVL1 MCM3 KIF23 BRCA1 ACTL6A

Study: PMC5752532
